BOD1L1 (Homo sapiens): relations recorded in curated interaction databases

BOD1L1 interacts with ACTC1 (BioGRID) [PMID 30890647]; ADNP (BioGRID) [PMID 35831314]; AHCY (IntAct) [PMID 28877994]; AKR7A2 (IntAct/BioGRID) [PMID 26496610]; ANKRD13B (IntAct/BioGRID) [PMID 26496610]; ANLN (BioGRID) [PMID 31586073]; ARIH1 (BioGRID) [PMID 35831314]; ASH2L (IntAct/BioGRID) [PMID 23508102, 24981860, 33961781, 35831314]; BAG2 (BioGRID) [PMID 33961781]; BOD1 (BioGRID) [PMID 23508102]; BRD4 (BioGRID) [PMID 32416067, 35987950]; BUB3 (BioGRID) [PMID 24981860]; CAMK2D (IntAct/BioGRID) [PMID 28514442, 33961781]; CNPY3 (IntAct/BioGRID) [PMID 30021884]; COPS5 (BioGRID) [PMID 35831314]; CTTN (IntAct) [PMID 28877994]; CXXC1 (IntAct/BioGRID) [PMID 23508102, 24981860, 26496610, 28514442, 33961781]; DDX10 (BioGRID) [PMID 35831314]; DLEC1 (IntAct/BioGRID) [PMID 30021884]; ECT2 (BioGRID) [PMID 31586073]; EIF5B (BioGRID) [PMID 35831314]; EPB41L3 (BioGRID) [PMID 33961781]; EPB41L5 (IntAct/BioGRID) [PMID 28514442, 33961781]; ESR2 (BioGRID) [PMID 29509190]; EZH2 (BioGRID) [PMID 27634302].
BOD1L1 interacts with FAM83H (IntAct/BioGRID) [PMID 26496610]; GTF2F1 (BioGRID) [PMID 35831314]; GTSE1 (IntAct/BioGRID) [PMID 26496610]; H1-2 (IntAct/BioGRID) [PMID 30021884]; H3-3A (BioGRID) [PMID 36089195]; H3-3B (BioGRID) [PMID 36089195]; H3C1 (BioGRID) [PMID 36089195]; H3C10 (BioGRID) [PMID 36089195]; H3C11 (BioGRID) [PMID 36089195]; H3C12 (BioGRID) [PMID 36089195]; H3C2 (BioGRID) [PMID 36089195]; H3C3 (BioGRID) [PMID 36089195]; H3C4 (BioGRID) [PMID 36089195]; H3C6 (BioGRID) [PMID 36089195]; H3C7 (BioGRID) [PMID 36089195]; H3C8 (BioGRID) [PMID 36089195]; HCFC1 (BioGRID) [PMID 24981860, 35831314]; HCFC2 (IntAct/BioGRID) [PMID 24981860, 28514442, 33961781]; HNRNPL (BioGRID) [PMID 28611215]; KDM6A (BioGRID) [PMID 24981860]; KEAP1 (IntAct/BioGRID) [PMID 26496610]; KIF20A (BioGRID) [PMID 31586073]; KIF3A (BioGRID) [PMID 33961781]; KIFBP (BioGRID) [PMID 35831314]; KLHL7 (IntAct/BioGRID) [PMID 26496610].
BOD1L1 interacts with KMT2A (BioGRID) [PMID 24981860]; KMT2B (BioGRID) [PMID 24981860]; KMT2C (BioGRID) [PMID 24981860]; KMT2D (BioGRID) [PMID 24981860]; KPNA1 (BioGRID) [PMID 33961781]; KPNA2 (BioGRID) [PMID 33961781]; KPNA3 (BioGRID) [PMID 35831314]; L1TD1 (IntAct/BioGRID) [PMID 26496610]; MAD2L1 (BioGRID) [PMID 33961781]; MAP1B (BioGRID) [PMID 35831314]; MAPT (IntAct/BioGRID) [PMID 26269332, 36634849]; MDC1 (BioGRID) [PMID 29656893]; MDK (IntAct/BioGRID) [PMID 28514442, 33961781]; MEN1 (BioGRID) [PMID 24981860]; MKNK1 (IntAct/BioGRID) [PMID 26496610]; MST1R (IntAct/BioGRID) [PMID 35384245]; MTREX (IntAct/BioGRID) [PMID 26496610]; MYC (BioGRID) [PMID 36424410]; MYL6 (IntAct/BioGRID) [PMID 26496610]; NAA40 (BioGRID) [PMID 33916271]; NAPA (IntAct) [PMID 28877994]; NAPG (IntAct) [PMID 28877994]; NCBP1 (IntAct/BioGRID) [PMID 26496610]; NCOA6 (BioGRID) [PMID 24981860]; NSD3 (BioGRID) [PMID 26626481].
BOD1L1 interacts with NUP43 (BioGRID) [PMID 37689310]; NUP50 (IntAct/BioGRID) [PMID 26186194, 28514442, 33961781, 34079125]; OGT (BioGRID) [PMID 35831314]; PAXIP1 (BioGRID) [PMID 24981860]; PDS5A (BioGRID) [PMID 31010829]; PFN1 (BioGRID) [PMID 33596420]; PHGDH (IntAct) [PMID 28877994]; PLEKHA7 (IntAct) [PMID 28877994]; PPP1R9B (BioGRID) [PMID 35831314]; PRDX5 (IntAct/BioGRID) [PMID 26496610]; PRKN (BioGRID) [PMID 35987950]; PRPF8 (BioGRID) [PMID 35831314]; PRPS1 (BioGRID) [PMID 26186194]; PSMA1 (BioGRID) [PMID 35831314]; PSMA6 (BioGRID) [PMID 35831314]; RBBP5 (IntAct/BioGRID) [PMID 23508102, 24981860, 26496610, 31076518, 33961781, 35831314]; RNF123 (BioGRID) [PMID 29676528]; RPN1 (IntAct) [PMID 28877994]; RPRD1B (IntAct) [PMID 28877994]; RPSA (IntAct) [PMID 28877994]; RRBP1 (IntAct) [PMID 28877994]; RSPRY1 (IntAct) [PMID 28877994]; SAFB (IntAct) [PMID 28877994]; SDC4 (IntAct) [PMID 28877994]; SEC13 (IntAct) [PMID 28877994].
BOD1L1 interacts with SEC23A (IntAct) [PMID 28877994]; SEC23B (IntAct) [PMID 28877994]; SEC24C (IntAct) [PMID 28877994]; SEH1L (IntAct) [PMID 28877994]; SEMA3B (IntAct/BioGRID) [PMID 26496610]; SEMA7A (IntAct) [PMID 28877994]; SEPHS1 (IntAct) [PMID 28877994]; SEPTIN2 (IntAct) [PMID 28877994]; SEPTIN7 (IntAct) [PMID 28877994]; SERPINH1 (IntAct) [PMID 28877994]; SET (IntAct) [PMID 28877994]; SETD1A (IntAct/BioGRID) [PMID 24981860, 26496610, 28877994, 31076518]; SETD1B (BioGRID) [PMID 24981860]; SF1 (IntAct) [PMID 28877994]; SFPQ (IntAct) [PMID 28877994]; SGF29 (IntAct/BioGRID) [PMID 26496610, 28877994]; SGTA (IntAct) [PMID 28877994]; SH3GL1 (IntAct) [PMID 28877994]; SH3KBP1 (IntAct) [PMID 28877994]; SHKBP1 (IntAct) [PMID 28877994]; SIN3A (BioGRID) [PMID 35831314]; SIPA1L3 (IntAct) [PMID 28877994]; SLBP (IntAct) [PMID 28877994]; SMN1 (IntAct) [PMID 28877994]; SMN2 (IntAct) [PMID 28877994].
BOD1L1 interacts with SMTN (IntAct) [PMID 28877994]; SNRNP200 (BioGRID) [PMID 35831314]; SNRNP70 (IntAct) [PMID 28877994]; SNW1 (IntAct) [PMID 28877994]; SNX9 (IntAct) [PMID 28877994]; SORBS1 (IntAct) [PMID 28877994]; SORBS2 (IntAct) [PMID 28877994]; SOX2 (IntAct/BioGRID) [PMID 23667531]; SPINT1 (IntAct) [PMID 28877994]; SPTAN1 (IntAct) [PMID 28877994]; SPTBN1 (IntAct) [PMID 28877994]; SQSTM1 (IntAct) [PMID 28877994]; SRC (IntAct) [PMID 28877994]; SRRM2 (IntAct) [PMID 28877994]; SRRT (IntAct) [PMID 28877994]; SSR1 (IntAct) [PMID 28877994]; STAU1 (BioGRID) [PMID 30948266]; STOML2 (IntAct) [PMID 28877994]; STON2 (IntAct) [PMID 28877994]; SULF2 (BioGRID) [PMID 33961781]; SUMO2 (BioGRID) [PMID 32786267]; TACC3 (IntAct/BioGRID) [PMID 26496610]; TAF6 (IntAct/BioGRID) [PMID 26496610]; TERF2IP (BioGRID) [PMID 34079125]; TIPARP (BioGRID) [PMID 35439318].
BOD1L1 interacts with TNPO2 (BioGRID) [PMID 35831314]; TOLLIP (BioGRID) [PMID 33545068]; TRIM29 (IntAct/BioGRID) [PMID 26496610]; UBE2O (BioGRID) [PMID 36273042]; UBR4 (BioGRID) [PMID 35831314]; VAV2 (IntAct/BioGRID) [PMID 18654987]; VIRMA (BioGRID) [PMID 29507755]; WDR5 (IntAct/BioGRID) [PMID 24981860, 26186194, 27705803, 28514442, 33961781, 35831314]; WDR82 (BioGRID) [PMID 35831314]; XRCC6 (BioGRID) [PMID 30585729]; YTHDC1 (BioGRID) [PMID 34048709]; YWHAG (IntAct/BioGRID) [PMID 36931259]; YWHAH (IntAct/BioGRID) [PMID 36931259]; ZNF784 (BioGRID) [PMID 33961781]; ZRANB1 (BioGRID) [PMID 35944360].
BOD1L1 is in a complex with ASH2L (IntAct/CORUM) [PMID 12670868, 14681455, 22266653, 23508102, 25998713, 26886794 and 1 more]; BOD1 (IntAct/CORUM) [PMID 12670868, 14681455, 22266653, 23508102, 25998713, 26886794 and 1 more]; CXXC1 (IntAct/CORUM) [PMID 12670868, 14681455, 22266653, 23508102, 25998713, 26886794 and 1 more]; DPY30 (IntAct/CORUM) [PMID 12670868, 14681455, 22266653, 23508102, 25998713, 26886794 and 1 more]; HCFC1 (IntAct/CORUM) [PMID 12670868, 14681455, 22266653, 23508102, 25998713, 26886794 and 1 more]; HCFC2 (IntAct/CORUM) [PMID 12670868, 14681455, 22266653, 23508102, 25998713, 26886794 and 1 more]; OGT (CORUM) [PMID 23508102]; RBBP5 (IntAct/CORUM) [PMID 12670868, 14681455, 22266653, 23508102, 25998713, 26886794 and 1 more]; SETD1B (IntAct/CORUM) [PMID 12670868, 14681455, 22266653, 23508102, 25998713, 26886794 and 1 more]; WDR5 (IntAct/CORUM) [PMID 12670868, 14681455, 22266653, 23508102, 25998713, 26886794 and 1 more]; WDR82 (IntAct/CORUM) [PMID 12670868, 14681455, 22266653, 23508102, 25998713, 26886794 and 1 more].